Organism: Drosophila melanogaster
Source: Gene Ontology annotations
Aspect: biological process
Evidence codes: IEA electronic annotation; IMP mutant phenotype

Genes annotated directly (5):
- ed (echinoid): involved in, IMP PMID:14623819
- aos (argos): involved in, IMP PMID:24139822
- mir-8 (mir-8 stem loop): involved in, IMP PMID:24139822
- heca (headcase): involved in, IMP PMID:25210733
- N (Notch): involved in, IMP PMID:19701455; IEA

Further genes annotated to more specific terms (36):
- ago (archipelago)
- ana (anachronism)
- Bap60 (Brahma associated protein 60kD)
- bif (bifocal)
- brat (brain tumor)
- brm (brahma)
- btl (breathless)
- CadN (Cadherin-N)
- Ctr9 (Ctr9)
- erm (earmuff)
- Fmr1 (Fragile X messenger ribonucleoprotein 1)
- HDAC1 (Histone deacetylase 1)
- HDAC3 (Histone deacetylase 3)
- hpo (hippo)
- kibra (kibra)
- l(2)gl (lethal (2) giant larvae)
- Lrrk (Leucine-rich repeat kinase)
- MAGE (MAGE)
- Mer (Merlin)
- mir-124 (mir-124 stem loop)
- mir-279 (mir-279 stem loop)
- mor (moira)
- mts (microtubule star)
- Ntan1 (N-terminal amidohydrolase 1)
- numb (numb)
- osa (osa)
- polo (polo)
- pros (prospero)
- Rchy1 (Ring finger and CHY zinc finger domain containing 1)
- sd (scalloped)
- slmb (supernumerary limbs)
- Snr1 (Snf5-related 1)
- tap (target of Poxn)
- tws (twins)
- wts (warts)
- Ythdf (YTH N6-methyladenosine RNA binding protein)

GO term: negative regulation of neurogenesis
Any process that stops, prevents, or reduces the frequency, rate or extent of neurogenesis, the generation of cells within the nervous system.
Identifier: GO:0050768
Synonyms: down regulation of neurogenesis; down-regulation of neurogenesis; downregulation of neurogenesis
Parent terms: is a negative regulation of cell development; is a regulation of neurogenesis; is a negative regulation of nervous system development
Regulates: negatively regulates neurogenesis
Child terms with annotated genes: negative regulation of neuroblast proliferation (21); negative regulation of gliogenesis (8); negative regulation of axonogenesis (7); negative regulation of dendrite morphogenesis (4)
